ARHGEF10
Homo sapiens, miEAA, miRTarBase mature

microRNAs (2):
hsa-miR-192-5p hsa-miR-9-5p
